membrane protein intracellular domain proteolysis
Gallus gallus, Gene Ontology annotations

The proteolytic cleavage of a transmembrane protein leading to the release of an intracellular domain.

Identifier: GO:0031293
Parent terms: is a membrane protein proteolysis
Child terms with annotated genes: Notch receptor processing, ligand-dependent (1)
Aspect: biological process
Evidence codes: IBA biological aspect of ancestor; IEA electronic annotation; ISS sequence or structural similarity

Genes annotated directly (2):
- MBTPS2 (membrane bound transcription factor peptidase, site 2): involved in, IBA; IEA
- SPPL2C (signal peptide peptidase like 2C): involved in, IEA; ISS

Genes annotated directly: involved in, IEA (5):
- MBTPS1 (membrane bound transcription factor peptidase, site 1)
- RHBDD1 (rhomboid domain containing 1)
- NCSTN (nicastrin)
- PSENEN (presenilin enhancer, gamma-secretase subunit)
- SPPL2A (signal peptide peptidase like 2A)

Further genes annotated to more specific terms (1):
- PSEN2 (presenilin 2)
